GO term: caspase binding
Species: Mus musculus
Database: Gene Ontology annotations
Description: Binding to a caspase family protein.
Identifier: GO:0089720
Parent terms: is a protease binding
Aspect: molecular function
Evidence codes: IBA biological aspect of ancestor; IEA electronic annotation; ISO sequence orthology; ISS sequence or structural similarity

Genes annotated directly (6):
- Ripk2 (receptor (TNFRSF)-interacting serine-threonine kinase 2): enables, IEA; ISO
- Fadd (Fas associated via death domain): enables, ISS; IBA; IEA; ISO
- Riok3 (RIO kinase 3): enables, IEA; ISO
- Ctsg (cathepsin G): enables, ISS; IEA; ISO
- Nol3 (nucleolar protein 3 (apoptosis repressor with CARD domain)): enables, IBA; ISO; IEA
- Nlrc4 (NLR family, CARD domain containing 4): enables, IEA; ISO

Genes annotated directly: enables, ISO (9):
Bcl2l10 Bfar Magea14 Magea2 Magea4 Magea5 Magea6 Magea9 Nlrp2
